Organism: Danio rerio
Source: Alliance of Genome Resources disease annotations
Evidence codes: IEA electronic annotation

Associated genes (1):
- polr3k (polymerase (RNA) III (DNA directed) polypeptide K): implicated via orthology, IEA based on POLR3K (Hsa)

Disease: hypomyelinating leukodystrophy 21
A hypomyelinating leukodystrophy characterized by global developmental delay apparent from infancy with loss of motor, speech, and cognitive milestones in the first decades of life that has material basis in homozygous mutation in the POLR3K gene on chromosome 16p13.
Identifier: DOID:0070407
Synonyms: HLD21
Parent terms: is a autosomal recessive disease; is a hypomyelinating leukodystrophy
